HDAC1 (histone deacetylase 1) (part 7 of 8)
Homo sapiens, GTRD 20.06

Method: at least one ChIP-seq meta-cluster of the factor in the promoter, -1000 to +100 bp from the transcription start site

Bound genes, continued:
PPP1R3E, PPP1R3F, PPP1R3G, PPP1R42, PPP1R7, PPP1R8, PPP1R9A, PPP1R9A-AS1, PPP1R9B, PPP2CA, PPP2CB, PPP2R1A, PPP2R1B, PPP2R2A, PPP2R2B, PPP2R2C, PPP2R2D, PPP2R3A, PPP2R3B, PPP2R3C, PPP2R5A, PPP2R5B, PPP2R5C, PPP2R5D, PPP2R5E,
PPP3CA, PPP3CA-DT, PPP3CB, PPP3CB-AS1, PPP3CC, PPP3R1, PPP4C, PPP4R1, PPP4R2, PPP4R3A, PPP4R3B, PPP4R3B-DT, PPP4R4, PPP5C, PPP5D1P, PPP6C, PPP6R1, PPP6R2, PPP6R3, PPRC1, PPT1, PPT2, PPT2-EGFL8, PPTC7, PPWD1,
PQBP1, PRAC2, PRADC1, PRAF2, PRAG1, PRAME, PRAME-AS, PRAMENP, PRANCR, PRC1, PRCC, PRCD, PRCP, PRDM1, PRDM10, PRDM10-DT, PRDM11, PRDM12, PRDM13, PRDM15, PRDM16, PRDM16-DT, PRDM2, PRDM4, PRDM5,
PRDM6, PRDM6-AS1, PRDX1, PRDX2, PRDX3, PRDX4, PRDX5, PRDX6, PREB, PRECSIT, PRELID1, PRELID2, PRELID3A, PRELID3B, PRELID3BP5, PRELP, PREP, PREPL, PREX1, PREX2, PRF1, PRG2, PRG3, PRH1, PRH1-PRR4,
PRICKLE1, PRICKLE2, PRICKLE2-AS3, PRICKLE2-DT, PRICKLE3, PRIM1, PRIM2, PRIMA1, PRIMPOL, PRKAA1, PRKAB1, PRKAB1-AS1, PRKAB2, PRKACA, PRKACB, PRKAG1, PRKAG2, PRKAG2-AS2, PRKAG3, PRKAR1A, PRKAR1B, PRKAR1B-AS1, PRKAR1B-AS2, PRKAR2A, PRKAR2A-AS1,
PRKAR2B, PRKCA, PRKCB, PRKCD, PRKCE, PRKCG, PRKCH, PRKCH-AS1, PRKCH-AS2, PRKCI, PRKCQ, PRKCQ-AS1, PRKCSH, PRKCZ, PRKCZ-DT, PRKD1, PRKD2, PRKD3, PRKD3-DT, PRKDC, PRKG1, PRKG1-AS1, PRKG2, PRKN, PRKRA,
PRKRIP1, PRKX, PRLHR, PRLR, PRMT1, PRMT2, PRMT2IP, PRMT3, PRMT5, PRMT5-DT, PRMT6, PRMT7, PRMT9, PRND, PRNP, PRNT, PRO1804, PROB1, PROCA1, PROCR, PRODHLP, PROK2, PROKR1, PROM1, PROM2,
PRORP, PRORSD1P, PROS1, PROSER1, PROSER2, PROSER2-AS1, PROSER3, PROX1, PROX1-AS1, PROX2, PROZ, PRP4K, PRPF18, PRPF19, PRPF3, PRPF31, PRPF38A, PRPF38B, PRPF39, PRPF39-DT, PRPF4, PRPF40A, PRPF40B, PRPF6, PRPF8,
PRPH, PRPS1, PRPS2, PRPSAP1, PRPSAP2, PRR11, PRR12, PRR13, PRR14, PRR14L, PRR15, PRR15L, PRR16, PRR18, PRR19, PRR27, PRR29, PRR29-AS1, PRR3, PRR36, PRR4, PRR5, PRR5-ARHGAP8, PRR5L, PRR7,
PRR9, PRRC1, PRRC2A, PRRC2B, PRRC2C, PRRG1, PRRG2, PRRG4, PRRT1, PRRT1B, PRRT2, PRRT3, PRRT3-AS1, PRRT4, PRSS12, PRSS16, PRSS2, PRSS21, PRSS22, PRSS23, PRSS27, PRSS29P, PRSS3, PRSS30P, PRSS35,
PRSS36, PRSS48, PRSS8, PRTFDC1, PRTG, PRTN3, PRUNE1, PRUNE2, PRX, PRXL2A, PRXL2B, PRXL2C, PSAT1, PSCA, PSD, PSD2-AS1, PSD3, PSD4, PSEN1, PSEN2, PSENEN, PSG1, PSG10P, PSG6, PSG8,
PSIP1, PSKH1, PSKH2, PSMA1, PSMA2, PSMA3, PSMA3-AS1, PSMA4, PSMA5, PSMA6, PSMA7, PSMA8, PSMB1, PSMB10, PSMB2, PSMB3, PSMB4, PSMB5, PSMB6, PSMB7, PSMB8, PSMB9, PSMC1, PSMC2, PSMC3,
PSMC3IP, PSMC4, PSMC5, PSMC6, PSMD1, PSMD10, PSMD11, PSMD12, PSMD13, PSMD14, PSMD14-DT, PSMD2, PSMD3, PSMD4, PSMD5, PSMD6, PSMD7, PSMD7-DT, PSMD8, PSMD8P1, PSMD9, PSME1, PSME2, PSME3, PSME3IP1,
PSME4, PSMF1, PSMG1, PSMG2, PSMG3, PSMG3-AS1, PSMG4, PSORS1C1, PSPC1, PSPH, PSRC1, PSTK, PSTPIP1, PSTPIP2, PTAR1, PTBP1, PTBP2, PTBP3, PTCD1, PTCD2, PTCD3, PTCH1, PTCH2, PTDSS1, PTDSS2,
PTEN, PTENP1, PTENP1-AS, PTER, PTGDR2, PTGDS, PTGER1, PTGER2, PTGER3, PTGER4, PTGES2, PTGES2-DT, PTGES3, PTGES3L, PTGES3L-AARSD1, PTGFR, PTGFRN, PTGIR, PTGIS, PTGR1, PTGR2, PTGR3, PTGS1, PTGS2, PTH1R,
PTH2, PTH2R, PTHLH, PTK2, PTK2B, PTK6, PTK7, PTMA, PTMS, PTOV1, PTOV1-AS1, PTP4A1, PTP4A2, PTP4A3, PTPA, PTPDC1, PTPMT1, PTPN1, PTPN11, PTPN12, PTPN13, PTPN14, PTPN18, PTPN2, PTPN21,
PTPN23, PTPN23-DT, PTPN3, PTPN4, PTPN5, PTPN6, PTPN7, PTPN9, PTPRA, PTPRB, PTPRD, PTPRD-AS1, PTPRD-DT, PTPRE, PTPRF, PTPRG, PTPRG-AS1, PTPRH, PTPRJ, PTPRK, PTPRM, PTPRN, PTPRN2, PTPRR, PTPRS,
PTPRT-DT, PTPRU, PTPRZ1, PTRH1, PTRH2, PTRHD1, PTS, PTTG1, PTTG1IP, PUDP, PUF60, PUM1, PUM2, PUM3, PURA, PURB, PURG, PUS1, PUS10, PUS3, PUS7, PUS7L, PUSL1, PVALB, PVALEF,
PVR, PVRIG, PVT1, PWP1, PWP2, PWWP2A, PWWP2B, PWWP3A, PWWP3B, PXDC1, PXDN, PXDNL, PXK, PXMP2, PXMP4, PXN, PXN-AS1, PXT1, PXYLP1, PYCARD, PYCARD-AS1, PYCR1, PYCR2, PYCR3, PYGB,
PYGL, PYGM, PYGO1, PYGO2, PYM1, PYROXD1, PYROXD2, PYURF, QARS1, QDPR, QKI, QNG1, QPCT, QPCTL, QPRT, QRFP, QRICH1, QRSL1, QSER1, QSOX1, QTGAL, QTMAN, QTRT1, QTRT2, R3HCC1,
R3HCC1L, R3HDM1, R3HDM2, R3HDM2-DT, R3HDM4, R3HDML, R3HDML-AS1, RAB10, RAB11A, RAB11AP2, RAB11B, RAB11B-AS1, RAB11FIP1, RAB11FIP2, RAB11FIP3, RAB11FIP4, RAB11FIP5, RAB12, RAB13, RAB14, RAB15, RAB17, RAB17-DT, RAB18, RAB1A,
RAB1B, RAB20, RAB21, RAB22A, RAB23, RAB24, RAB25, RAB26, RAB27A, RAB27B, RAB28, RAB29, RAB2A, RAB2B, RAB30, RAB30-DT, RAB31, RAB32, RAB33A, RAB33B, RAB33B-AS1, RAB34, RAB35, RAB35-AS1, RAB36,
RAB37, RAB39A, RAB3A, RAB3C, RAB3D, RAB3GAP1, RAB3GAP2, RAB3IL1, RAB3IP, RAB3IP-DT, RAB40B, RAB40C, RAB43, RAB4A, RAB4A-AS1, RAB4B, RAB5A, RAB5B, RAB5C, RAB5IF, RAB6A, RAB6B, RAB7A, RAB7B, RAB8A,
RAB8B, RAB9A, RAB9B, RABAC1, RABEP1, RABEP2, RABEPK, RABGAP1, RABGAP1L, RABGAP1L-DT, RABGEF1, RABGGTA, RABGGTB, RABL2A, RABL2B, RABL3, RABL6, RAC1, RAC2, RAC3, RACGAP1, RACK1, RAD1, RAD17, RAD18,
RAD21, RAD21-AS1, RAD21L1, RAD23A, RAD23B, RAD50, RAD51, RAD51-AS1, RAD51AP1, RAD51AP2, RAD51B, RAD51C, RAD51D, RAD52, RAD54B, RAD54L, RAD9A, RAD9B, RADIL, RADX, RAE1, RAET1E, RAET1E-AS1, RAET1G, RAET1K,
RAF1, RAG1, RAG2, RAI1, RAI14, RALA, RALB, RALBP1, RALGAPA1, RALGAPA2, RALGAPB, RALGDS, RALGPS1, RALGPS2, RALY, RALYL, RAMAC, RAMP1, RAMP2, RAMP3, RAN, RANBP1, RANBP10, RANBP17, RANBP2,
RANBP3, RANBP3-DT, RANBP6, RANBP9, RANGAP1, RANGRF, RAP1A, RAP1B, RAP1GAP, RAP1GAP2, RAP1GDS1, RAP2A, RAP2B, RAP2C, RAP2C-AS1, RAPGEF1, RAPGEF2, RAPGEF3, RAPGEF4, RAPGEF4-AS1, RAPGEF5, RAPGEF6, RAPGEFL1, RAPH1, RAPSN,
RARA, RARA-AS1, RARB, RARG, RARS1, RARS2, RASA1, RASA2, RASA3, RASA4, RASA4B, RASAL1, RASAL2, RASAL2-AS1, RASD1, RASD2, RASGEF1A, RASGEF1B, RASGEF1C, RASGRF1, RASGRF2, RASGRP1, RASGRP2, RASGRP3, RASGRP4,
RASIP1, RASL10A, RASL10B, RASL11A, RASL11B, RASSF1, RASSF1-AS1, RASSF2, RASSF3, RASSF3-AS1, RASSF4, RASSF5, RASSF6, RASSF7, RASSF8, RASSF8-AS1, RAVER1, RAVER2, RB1, RB1-DT, RB1CC1, RBAK, RBAK-RBAKDN, RBBP4, RBBP5,
RBBP6, RBBP7, RBBP8, RBBP8NL, RBBP9, RBCK1, RBFA, RBFOX1, RBFOX2, RBFOX3, RBIS, RBKS, RBL1, RBL2, RBM10, RBM11, RBM12, RBM12B, RBM12B-DT, RBM14, RBM14-RBM4, RBM15, RBM15-AS1, RBM15B, RBM17,
RBM18, RBM19, RBM20, RBM22, RBM23, RBM24, RBM25, RBM26, RBM26-AS1, RBM27, RBM27-POU4F3, RBM28, RBM3, RBM33, RBM33-DT, RBM34, RBM38, RBM39, RBM4, RBM41, RBM42, RBM43, RBM45, RBM47, RBM48,
RBM4B, RBM5, RBM6, RBM7, RBM8A, RBMS1, RBMS2, RBMS3, RBMS3-AS2, RBMS3-AS3, RBMX, RBMX2, RBMX2P1, RBMXL1, RBP1, RBP5, RBP7, RBPJ, RBPJL, RBPMS, RBPMS-AS1, RBPMS2, RBSN, RBX1, RC3H1,
RC3H1-DT, RC3H2, RCAN1, RCAN2, RCAN2-DT, RCAN3, RCBTB1, RCBTB2, RCC1, RCC1L, RCC2, RCC2-AS1, RCCD1, RCE1, RCHY1, RCL1, RCN1, RCN2, RCN3, RCOR1, RCOR2, RCOR3, RCSD1, RDH10, RDH10-AS1,
RDH11, RDH13, RDH14, RDH5, RDM1, RDM1P2, RDM1P5, RDUR, RDX, RECK, RECQL, RECQL4, RECQL5, REEP1, REEP2, REEP3, REEP4, REEP5, REEP6, REG4, REL, REL-DT, RELA, RELB, RELCH,
RELL1, RELL2, RELN, RELT, REM1, RENBP, REP15, REPIN1, REPIN1-AS1, REPS1, REPS2, RER1, RERE, RERG, RESF1, RESP18, REST, RETREG1, RETREG2, RETREG3, RETSAT, REV1, REV3L, REX1BD, REXO1,
REXO2, REXO4, REXO5, RF02164, RFC1, RFC2, RFC3, RFC3P1, RFC4, RFC5, RFESD, RFFL, RFK, RFNG, RFPL2, RFT1, RFTN1, RFWD3, RFX1, RFX2, RFX3, RFX4, RFX5, RFX5-AS1, RFX7,
RFX8, RFXANK, RFXAP, RGCC, RGL1, RGL2, RGMA, RGMB, RGMB-AS1, RGP1, RGPD2, RGPD8, RGR, RGS1, RGS10, RGS11, RGS12, RGS14, RGS16, RGS17, RGS19, RGS2, RGS20, RGS3, RGS4,
RGS5, RGS6, RGS8, RGS9, RGS9BP, RGSL1, RHAG, RHBDD1, RHBDD2, RHBDD3, RHBDF1, RHBDF2, RHBDL1, RHBG, RHCE, RHCG, RHEB, RHEBL1, RHEX, RHNO1, RHOA, RHOB, RHOBTB1, RHOBTB2, RHOBTB2-AS1,
RHOBTB3, RHOC, RHOD, RHOF, RHOG, RHOH, RHOJ, RHOQ, RHOT1, RHOT2, RHOU, RHOV, RHPN1, RHPN1-AS1, RHPN2, RIBC1, RIBC2, RIC1, RIC8A, RIC8B, RICTOR, RIDA, RIF1, RIGI, RIIAD1,
RILP, RILPL1, RILPL2, RIMBP3, RIMBP3B, RIMKLA, RIMKLB, RIMOC1, RIMS1, RIMS2, RIMS3, RIN1, RIN2, RIN3, RING1, RINL, RINT1, RIOK1, RIOK2, RIOK3, RIOX1, RIOX2, RIPK1, RIPK2, RIPK3,
RIPK4, RIPOR1, RIPOR2, RIPOR3, RIPOR3-AS1, RIT1, RITA1, RLBP1, RLF, RLIG1, RLIM, RLN1, RLN3, RMC1, RMDN1, RMDN2, RMDN3, RMI1, RMI2, RMND1, RMND5A, RMND5B, RMP24, RMP64, RMRP,
RN7SK, RN7SKP106, RN7SKP11, RN7SKP114, RN7SKP116, RN7SKP119, RN7SKP122, RN7SKP123, RN7SKP130, RN7SKP134, RN7SKP151, RN7SKP160, RN7SKP168, RN7SKP171, RN7SKP175, RN7SKP185, RN7SKP192, RN7SKP213, RN7SKP218, RN7SKP235, RN7SKP242, RN7SKP276, RN7SKP284, RN7SKP30, RN7SKP4,
RN7SKP62, RN7SKP9, RN7SKP91, RN7SKP92, RN7SL1, RN7SL104P, RN7SL105P, RN7SL108P, RN7SL127P, RN7SL147P, RN7SL153P, RN7SL160P, RN7SL16P, RN7SL178P, RN7SL180P, RN7SL181P, RN7SL2, RN7SL204P, RN7SL237P, RN7SL251P, RN7SL254P, RN7SL261P, RN7SL268P, RN7SL275P, RN7SL284P,
RN7SL290P, RN7SL3, RN7SL306P, RN7SL307P, RN7SL308P, RN7SL30P, RN7SL326P, RN7SL332P, RN7SL346P, RN7SL35P, RN7SL36P, RN7SL370P, RN7SL371P, RN7SL384P, RN7SL385P, RN7SL38P, RN7SL391P, RN7SL39P, RN7SL402P, RN7SL443P, RN7SL444P, RN7SL446P, RN7SL459P, RN7SL45P, RN7SL473P,
RN7SL475P, RN7SL492P, RN7SL496P, RN7SL503P, RN7SL50P, RN7SL521P, RN7SL525P, RN7SL538P, RN7SL541P, RN7SL546P, RN7SL555P, RN7SL561P, RN7SL592P, RN7SL623P, RN7SL648P, RN7SL653P, RN7SL657P, RN7SL672P, RN7SL679P, RN7SL688P, RN7SL68P, RN7SL692P, RN7SL697P, RN7SL713P, RN7SL731P,
RN7SL732P, RN7SL735P, RN7SL736P, RN7SL738P, RN7SL75P, RN7SL760P, RN7SL764P, RN7SL771P, RN7SL774P, RN7SL788P, RN7SL809P, RN7SL822P, RN7SL828P, RN7SL832P, RN7SL83P, RN7SL868P, RNA5S12, RNA5S17, RNA5S6, RNA5SP113, RNA5SP115, RNA5SP131, RNA5SP146, RNA5SP152, RNA5SP155,
RNA5SP158, RNA5SP160, RNA5SP18, RNA5SP184, RNA5SP200, RNA5SP21, RNA5SP218, RNA5SP239, RNA5SP240, RNA5SP241, RNA5SP242, RNA5SP243, RNA5SP246, RNA5SP249, RNA5SP260, RNA5SP277, RNA5SP278, RNA5SP280, RNA5SP283, RNA5SP307, RNA5SP324, RNA5SP351, RNA5SP357, RNA5SP390, RNA5SP40,
RNA5SP419, RNA5SP420, RNA5SP429, RNA5SP432, RNA5SP434, RNA5SP44, RNA5SP448, RNA5SP45, RNA5SP475, RNA5SP478, RNA5SP479, RNA5SP481, RNA5SP482, RNA5SP493, RNA5SP527, RNA5SP528, RNA5SP55, RNA5SP60, RNA5SP69, RNA5SP76, RNA5SP78, RNA5SP82, RNA5SP89, RNA5SP91, RNA5SP94,
RNA5SP95, RNA5SP96, RNASE11, RNASE4, RNASE8, RNASEH1, RNASEH1-DT, RNASEH2A, RNASEH2B, RNASEH2C, RNASEK, RNASEK-C17orf49, RNASET2, RND1, RND2, RND3, RNF10, RNF103, RNF103-CHMP3, RNF11, RNF111, RNF113A, RNF114, RNF115, RNF121,
RNF122, RNF123, RNF126, RNF13, RNF130, RNF133, RNF138, RNF138P2, RNF139, RNF139-DT, RNF14, RNF141, RNF144A, RNF144B, RNF145, RNF146, RNF149, RNF150, RNF152, RNF157, RNF157-AS1, RNF166, RNF167, RNF168, RNF169,
RNF17, RNF170, RNF180, RNF181, RNF182, RNF183, RNF185, RNF186, RNF187, RNF19A, RNF19B, RNF2, RNF20, RNF207, RNF212, RNF213, RNF213-AS1, RNF214, RNF215, RNF216, RNF216P1, RNF217, RNF217-AS1, RNF220, RNF223,
RNF224, RNF225, RNF227, RNF24, RNF25, RNF26, RNF31, RNF32, RNF32-DT, RNF34, RNF38, RNF39, RNF4, RNF40, RNF41, RNF43, RNF44, RNF5, RNF6, RNF7, RNF8, RNFT1, RNFT1-DT, RNFT2, RNGTT,
RNH1, RNLS, RNMT, RNPC3, RNPC3-DT, RNPEP, RNPEPL1, RNPS1, RNU1-1, RNU1-108P, RNU1-134P, RNU1-19P, RNU1-2, RNU1-23P, RNU1-38P, RNU1-5P, RNU1-62P, RNU1-7P, RNU1-83P, RNU1-8P, RNU1-91P, RNU1-94P, RNU11, RNU12, RNU2-10P,
RNU2-14P, RNU2-17P, RNU2-19P, RNU2-2, RNU2-27P, RNU2-37P, RNU2-39P, RNU2-49P, RNU2-52P, RNU2-63P, RNU2-65P, RNU2-6P, RNU2-72P, RNU4-1, RNU4-13P, RNU4-2, RNU4-25P, RNU4-28P, RNU4-29P, RNU4-38P, RNU4-41P, RNU4-44P, RNU4-47P, RNU4-50P, RNU4-59P,
RNU4-60P, RNU4-63P, RNU4-70P, RNU4ATAC, RNU4ATAC11P, RNU5A-1, RNU5A-7P, RNU5B-1, RNU5D-1, RNU5E-1, RNU5E-4P, RNU5E-6P, RNU5F-1, RNU5F-4P, RNU5F-7P, RNU6-1, RNU6-1008P, RNU6-1009P, RNU6-100P, RNU6-1039P, RNU6-1052P, RNU6-1055P, RNU6-1073P, RNU6-1105P, RNU6-1114P,
RNU6-1124P, RNU6-1137P, RNU6-1149P, RNU6-1158P, RNU6-1160P, RNU6-1191P, RNU6-1198P, RNU6-120P, RNU6-1216P, RNU6-1219P, RNU6-1223P, RNU6-1231P, RNU6-1232P, RNU6-1236P, RNU6-1251P, RNU6-1262P, RNU6-1266P, RNU6-1276P, RNU6-1284P, RNU6-1300P, RNU6-1305P, RNU6-1309P, RNU6-169P, RNU6-180P, RNU6-188P,
RNU6-197P, RNU6-2, RNU6-218P, RNU6-295P, RNU6-300P, RNU6-306P, RNU6-31P, RNU6-327P, RNU6-348P, RNU6-351P, RNU6-353P, RNU6-35P, RNU6-369P, RNU6-371P, RNU6-377P, RNU6-392P, RNU6-406P, RNU6-41P, RNU6-430P, RNU6-431P, RNU6-433P, RNU6-44P, RNU6-450P, RNU6-466P, RNU6-470P,
RNU6-481P, RNU6-485P, RNU6-487P, RNU6-494P, RNU6-497P, RNU6-506P, RNU6-513P, RNU6-529P, RNU6-53P, RNU6-554P, RNU6-560P, RNU6-563P, RNU6-565P, RNU6-566P, RNU6-597P, RNU6-601P, RNU6-606P, RNU6-608P, RNU6-611P, RNU6-61P, RNU6-642P, RNU6-653P, RNU6-682P, RNU6-7, RNU6-707P,
RNU6-710P, RNU6-73P, RNU6-761P, RNU6-786P, RNU6-789P, RNU6-792P, RNU6-794P, RNU6-8, RNU6-800P, RNU6-813P, RNU6-826P, RNU6-834P, RNU6-883P, RNU6-893P, RNU6-89P, RNU6-9, RNU6-905P, RNU6-914P, RNU6-917P, RNU6-918P, RNU6-925P, RNU6-92P, RNU6-936P, RNU6-951P, RNU6-969P,
RNU6-970P, RNU6-992P, RNU6-993P, RNU6ATAC, RNU6ATAC2P, RNU6ATAC32P, RNU6ATAC34P, RNU6ATAC38P, RNU6ATAC42P, RNU7-1, RNU7-102P, RNU7-103P, RNU7-11P, RNU7-121P, RNU7-124P, RNU7-143P, RNU7-14P, RNU7-160P, RNU7-169P, RNU7-19P, RNU7-25P, RNU7-27P, RNU7-47P, RNU7-50P, RNU7-55P,
RNU7-60P, RNU7-70P, RNVU1-14, RNVU1-15, RNVU1-19, RNVU1-2, RNVU1-21, RNVU1-22, RNVU1-23, RNVU1-26, RNVU1-27, RNVU1-28, RNVU1-2A, RNVU1-3, RNVU1-31, RNVU1-32, RNVU1-34, RNVU1-4, RNVU1-6, RNVU1-7, RNY1, RNY1P10, RNY3, RNY3P11, RNY4,
RNY4P10, RNY4P37, RNY4P7, RO60, ROBO1, ROBO2, ROBO3, ROBO4, ROCK1, ROCK1P1, ROCK2, ROGDI, ROM1, ROMO1, ROPN1L, ROR1, ROR1-AS1, ROR2, RORA, RORA-AS1, RORB, RORC, ROSSALIND, RP1, RP1L1,
RP2, RP9, RP9P, RPA1, RPA2, RPA3, RPAIN, RPAP1, RPAP2, RPAP3, RPE, RPE65, RPEL1, RPF1, RPF2, RPF2P1, RPGR, RPGRIP1, RPGRIP1L, RPH3A, RPH3AL, RPIA, RPL10, RPL10A, RPL10P15,
RPL10P8, RPL11, RPL12, RPL12P20, RPL12P25, RPL12P3, RPL13, RPL13A, RPL13AP27, RPL13AP5, RPL13P14, RPL13P5, RPL14, RPL14P1, RPL15, RPL17, RPL17-C18orf32, RPL17P1, RPL17P15, RPL17P33, RPL17P36, RPL17P39, RPL17P41, RPL18, RPL18A,
RPL19, RPL21, RPL21P116, RPL21P117, RPL21P122, RPL21P126, RPL21P128, RPL21P18, RPL21P21, RPL21P25, RPL21P29, RPL21P50, RPL21P92, RPL22, RPL22L1, RPL22P19, RPL22P2, RPL23, RPL23A, RPL23AP15, RPL23AP21, RPL23AP23, RPL23AP5, RPL23AP65, RPL23AP7,
RPL23AP77, RPL23AP79, RPL23AP8, RPL23AP81, RPL23AP82, RPL23AP90, RPL23AP92, RPL23P3, RPL23P5, RPL23P8, RPL24, RPL26, RPL26L1, RPL26L1-AS1, RPL26P13, RPL26P4, RPL27, RPL27A, RPL27AP3, RPL27P4, RPL27P6, RPL28, RPL29, RPL29P35, RPL3,
RPL30, RPL30P12, RPL30P9, RPL31, RPL31P17, RPL31P23, RPL31P29, RPL31P59, RPL32, RPL32P13, RPL32P27, RPL32P3, RPL32P30, RPL34, RPL34-DT, RPL34P22, RPL34P28, RPL35, RPL35A, RPL35AP, RPL35AP26, RPL35P10, RPL35P5, RPL36, RPL36A,
RPL36A-HNRNPH2, RPL36AL, RPL36AP14, RPL36AP21, RPL36AP48, RPL36AP54, RPL36P10, RPL36P8, RPL37, RPL37A, RPL37A-DT, RPL37AP2, RPL37P9, RPL38, RPL39, RPL39L, RPL39P28, RPL4, RPL41, RPL4P6, RPL5, RPL5P16, RPL5P2, RPL5P24, RPL5P7,
RPL6, RPL6P3, RPL7, RPL7A, RPL7AP37, RPL7AP4, RPL7AP47, RPL7AP53, RPL7AP67, RPL7AP69, RPL7AP79, RPL7AP83, RPL7L1, RPL7P12, RPL7P17, RPL7P25, RPL7P30, RPL7P35, RPL7P50, RPL8, RPL9, RPL9P12, RPL9P17, RPL9P28, RPLP0,
RPLP0P10, RPLP1, RPLP1P13, RPLP2, RPLP2P4, RPN1, RPN2, RPP14, RPP25, RPP25L, RPP38, RPP38-DT, RPP40, RPPH1, RPRD1A, RPRD1B, RPRD2, RPRML, RPS10, RPS10-NUDT3, RPS10P14, RPS10P5, RPS11, RPS12, RPS12P6,
RPS13, RPS13P2, RPS13P6, RPS13P8, RPS14, RPS14P10, RPS15, RPS15A, RPS15AP29, RPS15P1, RPS15P9, RPS16, RPS16P2, RPS16P6, RPS17, RPS17P10, RPS18, RPS18P3, RPS19, RPS19BP1, RPS2, RPS20, RPS20P28, RPS20P29, RPS20P6,
RPS20P9, RPS21, RPS21-DT, RPS21P6, RPS23, RPS24, RPS25, RPS25P7, RPS26, RPS27, RPS27A, RPS27L, RPS27P30, RPS28, RPS29, RPS29P14, RPS29P22, RPS2P13, RPS2P15, RPS2P36, RPS2P37, RPS2P46, RPS3, RPS3A, RPS3AP25,
RPS3AP26, RPS3AP34, RPS3P5, RPS4X, RPS4XP16, RPS4XP5, RPS5, RPS5P5, RPS6, RPS6KA1, RPS6KA2, RPS6KA2-IT1, RPS6KA3, RPS6KA4, RPS6KA5, RPS6KA6, RPS6KB1, RPS6KB2, RPS6KC1, RPS6KL1, RPS6P3, RPS7, RPS7P1, RPS8, RPS9,
RPSA, RPSAP18, RPSAP28, RPSAP31, RPSAP54, RPSAP65, RPSAP71, RPTOR, RPUSD1, RPUSD2, RPUSD3, RPUSD4, RRAGA, RRAGB, RRAGC, RRAGC-DT, RRAGD, RRAS, RRAS2, RRBP1, RREB1, RRM1, RRM2, RRM2B, RRM2P2,
RRN3, RRN3P1, RRP1, RRP12, RRP15, RRP1B, RRP36, RRP7A, RRP7BP, RRP8, RRP9, RRS1, RRS1-DT, RSAD1, RSAD2, RSBN1, RSBN1L, RSF1, RSL1D1, RSL24D1, RSPH1, RSPH1-DT, RSPH14, RSPH3, RSPH4A,
RSPH6A, RSPO2, RSPO4, RSPRY1, RSRC1, RSRC2, RSRP1, RSU1, RTBDN, RTBDN-AS1, RTCA, RTCB, RTEL1, RTEL1-TNFRSF6B, RTF1, RTF2, RTKN, RTKN2, RTL1, RTL10, RTL6, RTL8A, RTL8B, RTL8C, RTL9,
RTN1, RTN2, RTN3, RTN4, RTN4IP1, RTN4R, RTN4RL1, RTN4RL1-AS1, RTN4RL2, RTP3, RTP4, RTP5, RTRAF, RTTN, RUBCN, RUBCNL, RUFY1, RUFY2, RUFY3, RUFY4, RUMY1, RUMY2, RUMY4, RUNDC1, RUNDC3A,
RUNDC3B, RUNX1T1, RUNX2, RUNX3, RUSC1, RUSC1-AS1, RUSC2, RUSF1, RUSF1-DT, RUVBL1, RUVBL1-AS1, RUVBL2, RWDD1, RWDD2A, RWDD2B, RWDD3, RWDD3-DT, RWDD4, RXFP3, RXFP4, RXRA, RXRB, RXYLT1, RXYLT1-AS1, RYK,
RYR1, RYR3, RYR3-DT, S100A1, S100A10, S100A11, S100A13, S100A14, S100A16, S100A2, S100A3, S100A4, S100A5, S100A6, S100P, S100PBP, S100Z, S1PR1, S1PR2, S1PR3, S1PR5, SAAL1, SAC3D1, SACK1A, SACK1B,
SACK1D, SACK1E, SACK1F, SACK1G, SACK1H, SACM1L, SACS, SAE1, SAFB, SAFB2, SAG, SAGE1, SALL1, SALL2, SALL4, SALL4P5, SAMD10, SAMD11, SAMD12, SAMD13, SAMD14, SAMD15, SAMD3, SAMD4A, SAMD4B,
SAMD5, SAMD8, SAMD9, SAMHD1, SAMM50, SAMMSON, SAMSN1, SAMSN1-AS1, SAMTOR, SANBR, SAP130, SAP18, SAP18P1, SAP18P3, SAP30, SAP30-DT, SAP30BP, SAP30L, SAP30L-AS1, SAPCD2, SAR1A, SAR1B, SARAF, SARDH, SARM1,
SARNP, SARS1, SARS2, SART1, SART3, SASH1, SASH3, SASS6, SAT1, SAT1-DT, SAT2, SATB1, SATB2, SATB2-AS1, SAV1, SAXO1, SAXO2, SAXO4, SAXO5, SAXO6, SAYSD1, SBDS, SBDSP1, SBF1, SBF2,
SBF2-AS1, SBK1, SBK2, SBNO1, SBNO1-AS1, SBNO2, SC5D, SCAANT1, SCAF1, SCAF11, SCAF4, SCAF8, SCAI, SCAMP1, SCAMP1-AS1, SCAMP2, SCAMP3, SCAMP4, SCAMP5, SCAND1, SCAND3, SCAND3-AS1, SCAP, SCAPER, SCARA5,
SCARB1, SCARB2, SCARF2, SCARNA13, SCARNA16, SCARNA17, SCARNA2, SCART1, SCAT1, SCAT2, SCCPDH, SCD, SCD5, SCFD1, SCFD2, SCG2, SCG3, SCG5, SCGB1C2, SCGB1D2, SCGB2B2, SCGN, SCHIP1, SCHLAP1, SCIN,
SCIRT, SCLT1, SCLY, SCMH1, SCMH1-DT, SCML1, SCML2, SCML4, SCN1B, SCN2A, SCN3A, SCN3B, SCN4B, SCN5A, SCN7A, SCN8A, SCN9A, SCNN1A, SCNN1B, SCNN1D, SCNN1G, SCO1, SCO2, SCOC, SCP2,
SCPEP1, SCRIB, SCRN1, SCRN2, SCRN3, SCRT1, SCTR-AS1, SCUBE1, SCUBE1-AS1, SCYL1, SCYL2, SCYL3, SDAD1, SDAD1P1, SDAD1P4, SDC1, SDC2, SDC3, SDC4, SDCBP, SDCBP2, SDCBP2-AS1, SDCCAG8, SDE2, SDF2,
SDF2L1, SDF4, SDHA, SDHAF1, SDHAF2, SDHAF3, SDHAF4, SDHAP1, SDHAP2, SDHAP3, SDHAP4, SDHB, SDHC, SDHD, SDK1, SDK2, SDR39U1, SDR42E1, SDSL, SEC11A, SEC11C, SEC13, SEC14L1, SEC14L2, SEC14L4,
SEC14L5, SEC14L6, SEC16A, SEC1P, SEC22A, SEC22B, SEC22C, SEC23A, SEC23A-AS1, SEC23B, SEC23IP, SEC24A, SEC24B, SEC24B-AS1, SEC24C, SEC24D, SEC31A, SEC61A1, SEC61A2, SEC61B, SEC61G, SEC61G-DT, SEC62, SEC63, SECISBP2,
SECISBP2L, SEH1L, SEL1L, SEL1L2, SEL1L3, SELENBP1, SELENOF, SELENOH, SELENOI, SELENOK, SELENOM, SELENON, SELENOO, SELENOOLP, SELENOP, SELENOS, SELENOT, SELENOTP2, SELENOV, SELENOW, SELL, SELPLG, SEM1, SEMA3A, SEMA3B,
SEMA3C, SEMA3D, SEMA3E, SEMA3F, SEMA3G, SEMA4A, SEMA4B, SEMA4C, SEMA4D, SEMA4F, SEMA4G, SEMA5A, SEMA5B, SEMA6A, SEMA6B, SEMA6C, SEMA6D, SEMA7A, SENP1, SENP2, SENP3, SENP5, SENP6, SENP7, SENP8,
SEPHS1, SEPHS1P6, SEPHS2, SEPSECS, SEPTIN1, SEPTIN10, SEPTIN11, SEPTIN12, SEPTIN2, SEPTIN4, SEPTIN4-AS1, SEPTIN5, SEPTIN6, SEPTIN7, SEPTIN7-DT, SEPTIN7P13, SEPTIN7P2, SEPTIN7P9, SEPTIN8, SEPTIN9, SEPTIN9-DT, SERAC1, SERBP1, SERF2, SERGEF,
SERHL, SERHL2, SERINC1, SERINC2, SERINC3, SERINC4, SERINC5, SERP1, SERPINB1, SERPINB2, SERPINB5, SERPINB6, SERPINB8, SERPINB9, SERPINC1, SERPINE1, SERPINE2, SERPINF1, SERPING1, SERPINH1, SERPINI1, SERTAD1, SERTAD2, SERTAD3, SERTAD3-AS1,
SERTAD4, SESN1, SESN2, SESN3, SESTD1, SET, SETBP1, SETBP1-DT, SETD1A, SETD1B, SETD2, SETD3, SETD4, SETD5, SETD6, SETD9, SETDB1, SETDB2, SETMAR, SETX, SEZ6, SEZ6L, SEZ6L2, SF1, SF3A1,
SF3A2, SF3A3, SF3B1, SF3B2, SF3B3, SF3B4, SF3B5, SF3B6, SFI1, SFMBT1, SFMBT2, SFN, SFPQ, SFR1, SFRP1, SFRP4, SFRP5, SFSWAP, SFT2D1, SFT2D2, SFT2D3, SFTA1P, SFTA2, SFTPC, SFXN1,
SFXN2, SFXN3, SFXN4, SFXN5, SGCA, SGCB, SGCD, SGCE, SGCZ, SGF29, SGIP1, SGK1, SGK2, SGK3, SGMS1, SGMS2, SGO1, SGO2, SGPL1, SGPP1, SGPP2, SGSH, SGSM1, SGSM2, SGSM3,
SGTA, SGTB, SH2B1, SH2B2, SH2B3, SH2D2A, SH2D3A, SH2D3C, SH2D4A, SH2D5, SH2D6, SH2D7, SH3BGR, SH3BGRL, SH3BGRL2, SH3BGRL3, SH3BP1, SH3BP2, SH3BP4, SH3BP5, SH3BP5-AS1, SH3BP5L, SH3D19, SH3GL1, SH3GL2,
SH3GL3, SH3GLB1, SH3GLB2, SH3KBP1, SH3PXD2A, SH3PXD2B, SH3RF1, SH3RF2, SH3RF3, SH3TC1, SH3TC2, SH3TC2-DT, SH3YL1, SHANK1, SHANK2, SHANK2-AS1, SHARPIN, SHB, SHBG, SHC1, SHC2, SHC4, SHCBP1, SHCBP1L, SHD,
SHF, SHFL, SHH, SHISA2, SHISA4, SHISA5, SHISA7, SHISA8, SHISA9, SHISAL2B, SHKBP1, SHLD1, SHLD2, SHLD2P1, SHLD3, SHMT1, SHMT2, SHOC1, SHOC2, SHOX2, SHPK, SHPRH, SHQ1, SHROOM1, SHROOM2,
SHROOM3, SHTN1, SIAE, SIAH1, SIAH2, SIDT1, SIDT2, SIGIRR, SIGLEC1, SIGLEC17P, SIGLEC6, SIGLECL1, SIGMAR1, SIK2, SIK3, SIKE1, SIL1, SIM1, SIM2, SIMC1, SIN3A, SIN3B, SINHCAF, SIPA1, SIPA1L1,
SIPA1L1-AS1, SIPA1L2, SIPA1L3, SIRAL1, SIRAL2, SIRLNT, SIRPA, SIRPB1, SIRPB3P, SIRPG, SIRPG-AS1, SIRT1, SIRT2, SIRT3, SIRT4, SIRT5, SIRT6, SIRT7, SIVA1, SIX1, SIX2, SIX4, SIX5, SKA1, SKA2,
SKA3, SKAP1, SKAP2, SKI, SKIC2, SKIC3, SKIC8, SKIDA1, SKIL, SKOR1, SKOR1-AS1, SKP1, SKP2, SLAIN1, SLAIN2, SLAMF6, SLAMF7, SLAMF8, SLAMF9, SLBP, SLC10A3, SLC10A7, SLC11A1, SLC11A2, SLC12A1,
SLC12A2, SLC12A2-DT, SLC12A3, SLC12A4, SLC12A5, SLC12A5-AS1, SLC12A6, SLC12A7, SLC12A8, SLC12A9, SLC12A9-AS1, SLC13A3, SLC14A2, SLC15A4, SLC16A1, SLC16A10, SLC16A13, SLC16A14, SLC16A2, SLC16A3, SLC16A4, SLC16A5, SLC16A6, SLC16A7, SLC16A9,
SLC17A2, SLC17A5, SLC17A6, SLC17A7, SLC17A8, SLC17A9, SLC18A1, SLC18A2-AS1, SLC18B1, SLC19A1, SLC19A2, SLC19A3, SLC1A1, SLC1A2, SLC1A2-AS2, SLC1A3, SLC1A4, SLC1A5, SLC20A1, SLC20A2, SLC22A11, SLC22A13, SLC22A14, SLC22A15, SLC22A16,
SLC22A17, SLC22A23, SLC22A31, SLC22A4, SLC22A5, SLC22A8, SLC23A1, SLC23A2, SLC24A1, SLC24A3, SLC24A3-AS1, SLC24A4, SLC25A1, SLC25A10, SLC25A11, SLC25A12, SLC25A13, SLC25A14, SLC25A15, SLC25A16, SLC25A18, SLC25A19, SLC25A20, SLC25A21, SLC25A22,
SLC25A23, SLC25A24, SLC25A25, SLC25A26, SLC25A27, SLC25A28, SLC25A29, SLC25A3, SLC25A30, SLC25A32, SLC25A33, SLC25A34, SLC25A35, SLC25A36, SLC25A37, SLC25A38, SLC25A39, SLC25A4, SLC25A40, SLC25A42, SLC25A43, SLC25A44, SLC25A45, SLC25A46, SLC25A48,
SLC25A5, SLC25A5-AS1, SLC25A51, SLC25A53, SLC25A6, SLC25A6P3, SLC26A1, SLC26A11, SLC26A2, SLC26A3, SLC26A4, SLC26A5, SLC26A6, SLC26A8, SLC27A1, SLC27A2, SLC27A3, SLC27A4, SLC27A5, SLC27A6, SLC28A2-AS1, SLC29A1, SLC29A2, SLC29A3, SLC29A4,
SLC2A1, SLC2A1-DT, SLC2A10, SLC2A11, SLC2A12, SLC2A13, SLC2A3, SLC2A4, SLC2A4RG, SLC2A5, SLC2A6, SLC2A8, SLC2A9, SLC2A9-AS1, SLC30A1, SLC30A2, SLC30A3, SLC30A4, SLC30A5, SLC30A6, SLC30A6-DT, SLC30A6P1, SLC30A7, SLC30A9, SLC31A1,
SLC31A2, SLC32A1, SLC33A1, SLC33A2, SLC35A1, SLC35A2, SLC35A3, SLC35A4, SLC35A5, SLC35B1, SLC35B2, SLC35B3, SLC35B4, SLC35C1, SLC35D1, SLC35D2, SLC35D3, SLC35D4, SLC35E1, SLC35E2B, SLC35E3, SLC35E4, SLC35F1, SLC35F2, SLC35F4,
SLC35F5, SLC35F6, SLC35G1, SLC35G2, SLC35H1, SLC36A1, SLC36A3, SLC36A4, SLC37A1, SLC37A2, SLC37A3, SLC37A4, SLC38A1, SLC38A10, SLC38A11, SLC38A12, SLC38A2, SLC38A2-AS1, SLC38A3, SLC38A4-AS1, SLC38A5, SLC38A6, SLC38A7, SLC38A8, SLC38A9,
SLC39A1, SLC39A10, SLC39A11, SLC39A13, SLC39A14, SLC39A3, SLC39A5, SLC39A6, SLC39A7, SLC39A8, SLC39A9, SLC3A2, SLC40A1, SLC41A1, SLC41A2, SLC41A3, SLC41A3-AS1, SLC43A1, SLC43A2, SLC43A3, SLC44A1, SLC44A2, SLC44A3, SLC44A3-AS1, SLC44A4,
SLC45A1, SLC45A2, SLC45A3, SLC45A4, SLC46A1, SLC46A2, SLC46A3, SLC47A1, SLC47A2, SLC48A1, SLC49A3, SLC49A4, SLC4A11, SLC4A1AP, SLC4A2, SLC4A3, SLC4A4, SLC4A5, SLC4A7, SLC4A8, SLC4A8-AS1, SLC50A1, SLC51A, SLC51B, SLC52A2,
SLC52A3, SLC5A1, SLC5A2, SLC5A3, SLC5A5, SLC5A6, SLC5A9, SLC60A1, SLC60A2, SLC60A2-DT, SLC61A1, SLC66A1, SLC66A1LP, SLC66A2, SLC66A3, SLC67A1, SLC67A2, SLC68A1, SLC6A15, SLC6A4, SLC6A6, SLC6A8, SLC6A9, SLC71A1, SLC71A2,
SLC71A3P, SLC75A1, SLC7A1, SLC7A10, SLC7A11, SLC7A2, SLC7A3, SLC7A5, SLC7A5P1, SLC7A6, SLC7A6OS, SLC7A7, SLC7A8, SLC7A9, SLC8A1, SLC8A2, SLC8A3, SLC8B1, SLC9A1, SLC9A2, SLC9A3-OT1, SLC9A5, SLC9A6, SLC9A7, SLC9A8,
SLC9B1, SLC9B2, SLC9C2, SLC9D1, SLCO1A2, SLCO2B1, SLCO3A1, SLCO4A1, SLCO4A1-AS1, SLCO4C1, SLCO5A1, SLCO5A1-AS1, SLEAR, SLF1, SLF2, SLFN12, SLFN12L, SLFN13, SLFN5, SLFNL1-AS1, SLIRP, SLIRP-OT1, SLIT2, SLITRK5, SLK,
SLMAP, SLTM, SLU7, SLX4, SLX4IP, SLX9, SMAD1, SMAD2, SMAD3, SMAD3-AS1, SMAD4, SMAD5, SMAD6, SMAD7, SMAD9, SMAGP, SMAP1, SMAP2, SMARCA1, SMARCA2, SMARCA4, SMARCA5, SMARCAD1, SMARCAD1-DT, SMARCAL1,
SMARCB1, SMARCC1, SMARCC2, SMARCD1, SMARCD2, SMARCD3, SMARCE1, SMARCE1P7, SMASR, SMBD1P, SMC1A, SMC1B, SMC2, SMC3, SMC4, SMC4P1, SMC5, SMC6, SMCHD1, SMCO1, SMCO2, SMCO4, SMCR2, SMCR8, SMDT1,
SMG1, SMG1P1, SMG1P3, SMG1P5, SMG1P7, SMG5, SMG6, SMG7, SMG7-AS1, SMG8, SMG9, SMIM1, SMIM10, SMIM10L1, SMIM10L2A, SMIM10L2B, SMIM12, SMIM13, SMIM14, SMIM14-DT, SMIM15, SMIM19, SMIM2-AS1, SMIM20, SMIM24,
SMIM26, SMIM28, SMIM29, SMIM29-AS1, SMIM30, SMIM32, SMIM36, SMIM45, SMIM5, SMIM7, SMKR1, SMN2, SMNDC1, SMO, SMOC1, SMOX, SMPD1, SMPD2, SMPD3, SMPD4, SMPD4BP, SMPD4P1, SMPDL3A, SMPDL3B, SMS,
SMTN, SMU1, SMUG1, SMURF1, SMURF2, SMYD1, SMYD2, SMYD3, SMYD3-AS1, SMYD4, SMYD5, SNAI1, SNAI2, SNAI3, SNAI3-AS1, SNAP23, SNAP25, SNAP25-AS1, SNAP29, SNAP47, SNAP91, SNAPC1, SNAPC2, SNAPC3, SNAPC4,
SNAPC5, SNAPIN, SNCA, SNCAIP, SNCAIP-AS3, SNCG, SND1, SNED1, SNF8, SNHG1, SNHG10, SNHG11, SNHG12, SNHG15, SNHG16, SNHG17, SNHG18, SNHG19, SNHG20, SNHG21, SNHG25, SNHG26, SNHG28, SNHG29, SNHG3,
SNHG31, SNHG32, SNHG33, SNHG4, SNHG5, SNHG7, SNHG8, SNIP1, SNN, SNORA10, SNORA11B, SNORA13, SNORA14B, SNORA16A, SNORA17A, SNORA17B, SNORA21, SNORA21B, SNORA24, SNORA24B, SNORA26, SNORA38, SNORA3A, SNORA4, SNORA44,
SNORA48, SNORA50C, SNORA55, SNORA56, SNORA57, SNORA5A, SNORA5C, SNORA61, SNORA63, SNORA63B, SNORA64, SNORA65, SNORA70G, SNORA70J, SNORA71D, SNORA71E, SNORA73A, SNORA73B, SNORA74, SNORA74B, SNORA74D, SNORA77B, SNORA78, SNORA7A, SNORA80B,
SNORA80D, SNORA84, SNORA9, SNORC, SNORD100, SNORD101, SNORD104, SNORD105, SNORD110, SNORD114-1, SNORD116-10, SNORD116-9, SNORD118, SNORD12, SNORD12B, SNORD12C, SNORD13, SNORD14B, SNORD15A, SNORD17, SNORD18A, SNORD19, SNORD1C, SNORD2, SNORD24,
SNORD25, SNORD26, SNORD27, SNORD28, SNORD30, SNORD32A, SNORD33, SNORD34, SNORD35B, SNORD36A, SNORD36B, SNORD38A, SNORD3J, SNORD42B, SNORD43, SNORD45C, SNORD46, SNORD48, SNORD49A, SNORD50B, SNORD51, SNORD52, SNORD54, SNORD55, SNORD58A,
SNORD58B, SNORD59A, SNORD60, SNORD61, SNORD72, SNORD82, SNORD84, SNORD88C, SNORD92, SNORD93, SNORD94, SNORD95, SNORD96A, snoZ196, SNPH, SNRK, SNRNP200, SNRNP25, SNRNP27, SNRNP35, SNRNP40, SNRNP48, SNRNP70, SNRPA, SNRPA1,
SNRPA1-DT, SNRPB, SNRPB2, SNRPC, SNRPD1, SNRPD2, SNRPD3, SNRPE, SNRPF, SNRPF-DT, SNRPG, SNRPN, SNTA1, SNTB1, SNTB2, SNTG1, SNTG2, SNU13, SNUPN, SNURF, SNW1, SNX1, SNX10, SNX10-AS1, SNX11,
SNX12, SNX13, SNX14, SNX15, SNX16, SNX17, SNX18, SNX19, SNX2, SNX20, SNX21, SNX22, SNX24, SNX25, SNX27, SNX29, SNX29P2, SNX3, SNX30, SNX30-DT, SNX31, SNX33, SNX4, SNX5, SNX6,
SNX7, SNX8, SNX9, SNX9-AS1, SOAT1, SOBP, SOCS1, SOCS2, SOCS2-AS1, SOCS3, SOCS3-DT, SOCS4, SOCS5, SOCS6, SOCS7, SOD1, SOD2, SOHLH2, SON, SORBS1, SORBS2-AS1, SORBS3, SORCS1, SORCS2, SORD,
SORD2P, SORL1, SORT1, SOS1, SOS2, SOST, SOWAHA, SOWAHB, SOWAHC, SOWAHD, SOX11, SOX12, SOX13, SOX18, SOX2, SOX2-OT, SOX21, SOX5, SOX6, SOX7, SOX8, SOX9, SOX9-AS1, SP1, SP100
